Gene list: TG(14:1(9Z)/22:6(4Z,7Z,10Z,13Z,16Z,19Z)/20:3n6)
Species: Homo sapiens
Database: Harmonizome dataset HMDB Metabolites of Enzymes
Link: http://www.hmdb.ca/metabolites/HMDB48379
Set type: metabolite
Association: protein-metabolite associations by manual literature curation
Measurement: association by literature curation

Genes (34):
APOA1 APOA4 APOA5 APOB APOC3 APOE CD36 CEL CES1 CETP CPT1A CPT1B CPT2 DGAT1 DGAT2 LIPA LIPC LIPE LIPF LIPG LPL MGLL MOGAT1 MOGAT2 MOGAT3
MTTP P4HB PLB1 PNLIP PNLIPRP1 PNLIPRP2 PNPLA3 PNPLA4 SLC27A1
